Ventricular Dysfunction
Homo sapiens, Comparative Toxicogenomics Database

Identifier: MESH:D018754

Marker or mechanism genes (7):
- IGF2R (insulin like growth factor 2 receptor): PMID 30450786
- DMD (dystrophin): PMID 21273767
- GAA (alpha glucosidase): PMID 11328962
- ADORA1 (adenosine A1 receptor): PMID 15641640
- TNF (tumor necrosis factor): PMID 20626112
- ADORA2A (adenosine A2a receptor): PMID 15641640
- ADRB1 (adrenoceptor beta 1): PMID 14502278

Therapeutic target genes (1):
- ALDH2 (aldehyde dehydrogenase 2 family member): PMID 23500772
